# sodium ion homeostasis

Organism: Rattus norvegicus
Source: Gene Ontology annotations
Aspect: biological process
Evidence codes: IBA biological aspect of ancestor; IDA direct assay; IEA electronic annotation; IEP expression pattern; ISO sequence orthology; ISS sequence or structural similarity

Any process involved in the maintenance of an internal steady state of sodium ions within an organism or cell.

Genes annotated directly (6):
- Ednrb (endothelin receptor type B): involved in, IEA; ISO
- Mc3r (melanocortin 3 receptor): involved in, IEP PMID:19570553
- Scn7a (sodium voltage-gated channel alpha subunit 7): acts upstream of or within, ISO | involved in, IDA PMID:21084682; IBA; IEA; ISO
- Scnn1a (sodium channel epithelial 1 subunit alpha): involved in, ISS; ISO
- Scnn1b (sodium channel epithelial 1 subunit beta): acts upstream of or within, ISO | involved in, ISS; ISO
- Scnn1g (sodium channel epithelial 1 subunit gamma): involved in, ISS; ISO

Genes annotated directly: acts upstream of or within, ISO (4):
- Ext1 (exostosin glycosyltransferase 1)
- Ext2 (exostosin glycosyltransferase 2)
- Umod (uromodulin)
- Upk3a (uroplakin 3A)

Genes annotated directly: involved in, ISO (4):
Atp1a1 Cyp11b3 Ednra Slc9b2

Further genes annotated to more specific terms (27):
Agtr2, Chp1, Atp1a4, Atp1b1, Fxyd2, Atp4b, Atp6v1b1, Slc9a1, Atp1b2, Agt, Il1a, Atp12a, C7, Nr3c2, Comt, Spp1, Atp1a2, Slc8a1, Atp1b3, Atp1a3, Sgk1, Chp2, Atp4a, Tmprss3, Slc12a2,
Slc9a3, Slc1a3

Identifier: GO:0055078
Parent terms: is a monoatomic cation homeostasis; is a inorganic ion homeostasis
Child terms with annotated genes: intracellular sodium ion homeostasis (30); renal sodium excretion (4)
